# CHD1L

Organism: Homo sapiens
Source: Enrichr library BioPlex 2017
Set type: proteins that physically interact with the named protein or belong to its complex
Resource: http://bioplex.hms.harvard.edu/

Genes (20):
APLF, CCL22, FAS, GLMP, H2AX, HLTF, HSPA8, INSYN2A, LAMP2, PARP1, PARP2, RNF146, RNF166, SSRP1, SUPT16H, TNKS, TNKS2, XPC, XRCC1, XRCC6
